Organism: Pseudomonas aeruginosa PAO1
Source: iModulonDB, dataset precise411
Method: independent component analysis of an RNA expression compendium
Expression variance explained: 0.34%

Member genes:
- cyoA (PA1317): cytochrome o ubiquinol oxidase subunit II [Energy production and conversion]
- cyoB (PA1318): cytochrome o ubiquinol oxidase subunit I [Energy production and conversion]
- cyoC (PA1319): cytochrome o ubiquinol oxidase subunit III [Energy production and conversion]
- cyoD (PA1320): cytochrome o ubiquinol oxidase subunit IV [Energy production and conversion]
- cyoE (PA1321): protoheme IX farnesyltransferase [Post-translational modification, protein turnover,and chaperones]

iModulon: Fur iModulon
Regulator: Fur
Function: Uncharaterized
Category: Metal Homeostasis
Overlap with the known regulon: precision 100%, recall 71%
